Organism: Homo sapiens
Source: KEA3, PhosD.All library
Content: substrates predicted by PhosD

Predicted substrates (14):
BRCA1, BRD7, FHL1, GTF2E1, LIMS1, PML, RNF141, RNF181, RNF2, STUB1, TRIM24, TRIM28, TRIM33, TRIM8

Kinase: MOS (MOS proto-oncogene, serine/threonine kinase)
